Compound: BRL-24682
Species: Homo sapiens
Database: Probes & Drugs

Targets (5):
- HTR4 (5-hydroxytryptamine receptor 4): biochemical pActivity 6.9
- ADRA2C (adrenoceptor alpha 2C): biochemical pActivity 6.82
- HRH3 (histamine receptor H3): biochemical pActivity 9.5
- HTR3A (5-hydroxytryptamine receptor 3A): biochemical pActivity 8.24
- HTR3B (5-hydroxytryptamine receptor 3B): biochemical pActivity 8.24
